Organism: Homo sapiens
Source: GenCC gene-disease validity submissions

Genes (1):
- TUBA1A (tubulin alpha 1a): strong (autosomal dominant, Ambry Genetics); strong (autosomal dominant, Labcorp Genetics (formerly Invitae)) PMID:17218254 PMID:18728072; supportive (autosomal dominant, Orphanet) PMID:18669490 PMID:18954413; definitive (autosomal dominant, G2P) PMID:17218254 PMID:17584854; 1 more

Disease: lissencephaly due to TUBA1A mutation
Identifier: MONDO:0012703
